DGIdb Drug Targets 2026
Organism: Homo sapiens
Source: Harmonizome
Sets of proteins targeted by drugs by data aggregation

SODIUM MOLYBDATE: CDC37, CP
GALLOPAMIL HYDROCHLORIDE: KCNH2
SPEBRUTINIB BESYLATE: BTK
CM-082: PDGFRB, KIT, KDR, FLT3
NKY80: ADCY6, ADCY5
ALMITRINE: ATP1A1
SCLAREOL: AR
GILRETINOL ACETATE: ALDH1A1, HSD17B10, VDR, NFE2L2, AR
XMD-12: LRRK2, AURKA, AURKB
CB-5083: VCP
FIPEXIDE HYDROCHLORIDE: NFE2L2, CYP3A4, AR
IVERMECTIN: P2RX7, CHRNA7, ABCB1
  A mixture consisting of >= 90% 22,23-dihydroavermectin B1a (R = Me) and <= 10% 22,23-dihydroavermectin B1b (R = H). A semi-synthetic derivative of abamectin, it is used as a broad-spectrum antiparasite medication, particularly against worms (except tapeworms), although it is also effective against most mites and some lice. (Chemical Entities of Biological Interest Ontology, CHEBI_6078)
CHF4227: ESR2, ESR1
DROLOXIFENE: SHBG, IGFBP1, GSTP1, ABCC1, ESR2, ESR1
  A stilbenoid that has formula C26H29NO2. (Chemical Entities of Biological Interest Ontology, CHEBI_34731)
NST-628: HRAS, RAF1, NRAS, BRAF
CHLORMIDAZOLE: GALR3, NFE2L2, AR
VILANTEROL: ADRB2
  An dichlorobenzene derivative that is used in the form of its trifenate salt for treatment of chronic obstructive pulmonary disease. (Chemical Entities of Biological Interest Ontology, CHEBI_75037)
TORCETRAPIB: CETP
  A (trifluoromethyl)benzene that has formula C26H25F9N2O4. (Chemical Entities of Biological Interest Ontology, CHEBI_49203)
APC-100: AR
THIOTHIXENE: HTR2A, DRD2, HRH1, ATXN2, IDH1
(S)-ROSCOVITINE: ATXN2, CYP1A2, CYP2D6, NFE2L2, CYP3A4
AZELIRAGON: AGER
AZ3971: BACE1
CYCLOASPEPTIDE A: GLP1R, ATAD5, NFE2L2
AG 112: MAPK1, EGFR, ALDH1A1, CYP1A2
MERIBATINIB: ABL1
BRL35135: ADRB1, ADRB2
PENBUTOLOL: ADRB1, ADRB2
FARICIMAB: ANGPT2, VEGFA
NESVACUMAB: ANGPT2
